Organism: Homo sapiens
Source: Enrichr library Rummagene signatures
Set type: gene sets mined from supplementary tables of open-access papers
Resource: https://rummagene.com/

Labelled up (10):
- ELANE (elastase, neutrophil expressed)
- IGLL1 (immunoglobulin lambda like polypeptide 1)
- IGLL5 (immunoglobulin lambda like polypeptide 5)
- MPO (myeloperoxidase)
- MS4A3 (membrane spanning 4-domains A3)
- NUMA1 (nuclear mitotic apparatus protein 1)
- PRG2 (proteoglycan 2, pro eosinophil major basic protein)
- PRTN3 (proteinase 3)
- SCN3A (sodium voltage-gated channel alpha subunit 3)
- TMEM156 (transmembrane protein 156)

Gene list: PMC10319889-41598 2023 Article 37981.pdf-0-Up-regulated
Study: PMC10319889
